Gene list: Macular retinal edema
Species: Homo sapiens
Database: Enrichr library DisGeNET
Set type: genes associated with a disease
Resource: https://www.disgenet.org

Genes (12):
- IRF5 (interferon regulatory factor 5)
- SST (somatostatin)
- IL10 (interleukin 10)
- APOE (apolipoprotein E)
- VEGFA (vascular endothelial growth factor A)
- GSS (glutathione synthetase)
- KDR (kinase insert domain receptor)
- TREX1 (three prime repair exonuclease 1)
- FLT1 (fms related receptor tyrosine kinase 1)
- ANGPTL4 (angiopoietin like 4)
- NR2E3 (nuclear receptor subfamily 2 group E member 3)
- NOS3 (nitric oxide synthase 3)
